Organism: Xenopus tropicalis
Source: Alliance of Genome Resources disease annotations
Evidence codes: IEA electronic annotation

Associated genes (1):
- mki67 (marker of proliferation Ki-67): marker via orthology, IEA based on MKI67 (Hsa)

Disease: adult pineal parenchymal tumor
Identifier: DOID:5031
Synonyms: adult pineal parenchymal neoplasm
Parent terms: is a pineal gland cancer
